Gene set: trans-10,cis-12-conjugated linoleic acid
Species: Homo sapiens
Database: Harmonizome dataset CTD Gene-Chemical Interactions
Link: http://ctdbase.org/detail.go?type=chem&acc=C496197
Set type: chemical
Association: gene-chemical associations by manual literature curation
Measurement: association by literature curation

Genes (16):
- BAX (BCL2 associated X, apoptosis regulator)
- PTGS2 (prostaglandin-endoperoxide synthase 2)
- CASP3 (caspase 3)
- MAP2K1 (mitogen-activated protein kinase kinase 1)
- GSR (glutathione-disulfide reductase)
- FOXO1 (forkhead box O1)
- PPARA (peroxisome proliferator activated receptor alpha)
- FMO3 (flavin containing dimethylaniline monoxygenase 3)
- CASP9 (caspase 9)
- BID (BH3 interacting domain death agonist)
- CYCS (cytochrome c, somatic)
- PTGFR (prostaglandin F receptor)
- SOD2 (superoxide dismutase 2)
- TP53 (tumor protein p53)
- IRS1 (insulin receptor substrate 1)
- MAP2K3 (mitogen-activated protein kinase kinase 3)
